Set: Hyperpigmentation
Species: Homo sapiens
Database: Harmonizome dataset DisGeNET Gene-Phenotype Associations
Description: excess of pigment in any or all tissues or a part of a tissue (Mammalian Phenotype Ontology, MP_0001188)
Link: https://www.disgenet.org/browser/0/1/0/C0746889
Set type: phenotype
Association: gene-phenotype associations curated from genetic association studies
Measurement: genetic association by data aggregation from genome-wide association and other genetic association studies

Genes (83):
- AAAS (aladin WD repeat nucleoporin)
- ABCD1 (ATP binding cassette subfamily D member 1)
- ADAR (adenosine deaminase RNA specific)
- AHR (aryl hydrocarbon receptor)
- ALAS2 (5'-aminolevulinate synthase 2)
- ANTXR2 (ANTXR cell adhesion molecule 2)
- APC (APC regulator of Wnt signaling pathway)
- APOE (apolipoprotein E)
- BMP2 (bone morphogenetic protein 2)
- BRAF (B-Raf proto-oncogene, serine/threonine kinase)
- BTNL2 (butyrophilin like 2)
- COL6A1 (collagen type VI alpha 1 chain)
- COL7A1 (collagen type VII alpha 1 chain)
- COX7B (cytochrome c oxidase subunit 7B)
- CSTA (cystatin A)
- CYP11A1 (cytochrome P450 family 11 subfamily A member 1)
- CYP11B1 (cytochrome P450 family 11 subfamily B member 1)
- DKC1 (dyskerin pseudouridine synthase 1)
- DSTYK (dual serine/threonine and tyrosine protein kinase)
- DYRK1A (dual specificity tyrosine phosphorylation regulated kinase 1A)
- FANCC (FA complementation group C)
- GBA1 (glucosylceramidase beta 1)
- GJB6 (gap junction protein beta 6)
- GNAQ (G protein subunit alpha q)
- HCCS (holocytochrome c synthase)
- HFE (homeostatic iron regulator)
- HJV (hemojuvelin BMP co-receptor)
- HLA-DRB1 (major histocompatibility complex, class II, DR beta 1)
- HMGA2 (high mobility group AT-hook 2)
- HNRNPK (heterogeneous nuclear ribonucleoprotein K)
- HRAS (HRas proto-oncogene, GTPase)
- HSD3B2 (hydroxy-delta-5-steroid dehydrogenase, 3 beta- and steroid delta-isomerase 2)
- IL12A (interleukin 12A)
- IL12RB1 (interleukin 12 receptor subunit beta 1)
- IQCB1 (IQ motif containing B1)
- IRF5 (interferon regulatory factor 5)
- JAK3 (Janus kinase 3)
- KCNMA1 (potassium calcium-activated channel subfamily M alpha 1)
- KIT (KIT proto-oncogene, receptor tyrosine kinase)
- KITLG (KIT ligand)
- KRAS (KRas proto-oncogene, GTPase)
- KRT14 (keratin 14)
- KRT5 (keratin 5)
- LEMD3 (LEM domain containing 3)
- LMNA (lamin A/C)
- MC2R (melanocortin 2 receptor)
- MFN2 (mitofusin 2)
- MMEL1 (membrane metalloendopeptidase like 1)
- MRAP (melanocortin 2 receptor accessory protein)
- MTOR (mechanistic target of rapamycin kinase)
- MYO5A (myosin VA)
- NDUFB11 (NADH:ubiquinone oxidoreductase subunit B11)
- NHP2 (NHP2 ribonucleoprotein)
- NOD2 (nucleotide binding oligomerization domain containing 2)
- NOP10 (NOP10 ribonucleoprotein)
- NR0B1 (nuclear receptor subfamily 0 group B member 1)
- PANK2 (pantothenate kinase 2)
- PIGN (phosphatidylinositol glycan anchor biosynthesis class N)
- POR (cytochrome p450 oxidoreductase)
- POU2AF1 (POU class 2 homeobox associating factor 1)
- PSMB8 (proteasome 20S subunit beta 8)
- RBM28 (RNA binding motif protein 28)
- RPL27A (ribosomal protein L27a)
- RPS27 (ribosomal protein S27)
- SASH1 (SAM and SH3 domain containing 1)
- SDHB (succinate dehydrogenase complex iron sulfur subunit B)
- SDHC (succinate dehydrogenase complex subunit C)
- SEC23A (SEC23 homolog A, COPII component)
- SLC29A3 (solute carrier family 29 member 3)
- SMO (smoothened, frizzled class receptor)
- SPIB (Spi-B transcription factor)
- SRD5A3 (steroid 5 alpha-reductase 3)
- ST3GAL5 (ST3 beta-galactoside alpha-2,3-sialyltransferase 5)
- TFR2 (transferrin receptor 2)
- TGM5 (transglutaminase 5)
- TNFSF15 (TNF superfamily member 15)
- TNPO3 (transportin 3)
- TP63 (tumor protein p63)
- TXNRD2 (thioredoxin reductase 2)
- UROD (uroporphyrinogen decarboxylase)
- UROS (uroporphyrinogen III synthase)
- USP7 (ubiquitin specific peptidase 7)
- ZMPSTE24 (zinc metallopeptidase STE24)
